# spindle localization

Organism: Bos taurus
Source: Gene Ontology annotations
Aspect: biological process
Evidence codes: IBA biological aspect of ancestor

Any process in which is the spindle is transported to, and/or maintained in, a specific location.

Genes annotated directly (1):
- KASH5 (KASH domain containing 5): involved in, IBA

Further genes annotated to more specific terms (34):
- ARHGEF2 (Rho/Rac guanine nucleotide exchange factor 2)
- SKA1 (spindle and kinetochore associated complex subunit 1)
- NDEL1 (nudE neurodevelopment protein 1 like 1)
- KAT5 (lysine acetyltransferase 5)
- SKA2 (spindle and kinetochore associated complex subunit 2)
- GJA1 (gap junction protein alpha 1)
- NDC80 (NDC80 kinetochore complex component)
- KPNB1 (karyopherin subunit beta 1)
- LLGL1 (LLGL scribble cell polarity complex component 1)
- SPIRE1 (spire type actin nucleation factor 1)
- HDAC3 (histone deacetylase 3)
- ENKD1 (enkurin domain containing 1)
- NUSAP1 (nucleolar and spindle associated protein 1)
- SKA3 (spindle and kinetochore associated complex subunit 3)
- SPIRE2 (spire type actin nucleation factor 2)
- MOS (MOS proto-oncogene, serine/threonine kinase)
- GPSM2 (G protein signaling modulator 2)
- ASPM (assembly factor for spindle microtubules)
- SPDL1 (spindle apparatus coiled-coil protein 1)
- NDE1 (nudE neurodevelopment protein 1)
- UBXN2B (UBX domain protein 2B)
- NLRP5 (NLR family pyrin domain containing 5)
- MAPRE1 (microtubule associated protein RP/EB family member 1)
- SAPCD2 (suppressor APC domain containing 2)
- DYNLT1 (dynein light chain Tctex-type 1)
- PKHD1 (PKHD1 ciliary IPT domain containing fibrocystin/polyductin)
- PAFAH1B1 (platelet activating factor acetylhydrolase 1b regulatory subunit 1)
- MISP (mitotic spindle positioning)
- OOEP (oocyte expressed protein)
- DYNC1H1 (dynein cytoplasmic 1 heavy chain 1)
- CFL1 (cofilin 1)
- HTT (huntingtin)
- NSFL1C (NSFL1 cofactor)
- ZW10 (zw10 kinetochore protein)

Identifier: GO:0051653
Synonyms: establishment and maintenance of spindle localization; spindle localisation
Parent terms: is a cell cycle process; is a organelle localization
Child terms with annotated genes: establishment of spindle localization (34)
